Relations of Homo sapiens YIPF1 in curated interaction databases, through Pathway Commons

YIPF1 interacts with AGMAT (BioGRID) [PMID 33961781]; APCDD1L (IntAct/BioGRID) [PMID 32296183]; APEX1 (BioGRID) [PMID 28986522]; AQP6 (IntAct/BioGRID) [PMID 32296183]; ASGR2 (IntAct/BioGRID) [PMID 32296183]; CLDN5 (IntAct/BioGRID) [PMID 32296183]; CMTM2 (IntAct/BioGRID) [PMID 32296183]; CNR2 (IntAct/BioGRID) [PMID 32296183]; COL1A1 (BioGRID) [PMID 33961781]; EBP (IntAct/BioGRID) [PMID 32296183]; ERGIC3 (IntAct/BioGRID) [PMID 32296183]; F2RL1 (IntAct/BioGRID) [PMID 28298427]; FFAR3 (IntAct/BioGRID) [PMID 32296183]; GPR152 (IntAct/BioGRID) [PMID 32296183]; GPR42 (IntAct/BioGRID) [PMID 32296183]; GPRC5D (IntAct/BioGRID) [PMID 32296183]; JPH3 (IntAct) [PMID 32814053]; KCNJ6 (IntAct/BioGRID) [PMID 32296183]; LEPROT (IntAct/BioGRID) [PMID 32296183]; LINC00839 (BioGRID) [PMID 30631154]; LMNA (BioGRID) [PMID 24623722]; MFSD14B (IntAct/BioGRID) [PMID 32296183]; MOV10 (BioGRID) [PMID 22658674]; NXF1 (BioGRID) [PMID 22658674]; PTBP3 (IntAct) [PMID 22575643].
YIPF1 interacts with RETREG3 (IntAct/BioGRID) [PMID 32296183]; RNF5 (IntAct/BioGRID) [PMID 32296183]; SIGLEC12 (IntAct/BioGRID) [PMID 32296183]; SLC10A6 (IntAct/BioGRID) [PMID 32296183]; SLC35G1 (IntAct/BioGRID) [PMID 32296183]; SLC7A8 (IntAct/BioGRID) [PMID 32296183]; TIMMDC1 (IntAct/BioGRID) [PMID 32296183]; TLCD4 (IntAct/BioGRID) [PMID 32296183]; TMEM14B (IntAct/BioGRID) [PMID 32296183]; TMEM248 (IntAct/BioGRID) [PMID 32296183]; TMPPE (IntAct/BioGRID) [PMID 32296183]; TMX2 (IntAct/BioGRID) [PMID 32296183]; TPM2 (IntAct/BioGRID) [PMID 28514442]; TVP23A (BioGRID) [PMID 33961781]; TVP23B (IntAct/BioGRID) [PMID 32296183]; VMA21 (IntAct/BioGRID) [PMID 32296183]; YIPF6 (IntAct/BioGRID) [PMID 25416956, 28514442, 32296183, 33961781]; ZDHHC7 (IntAct/BioGRID) [PMID 32296183].